# positive regulation of cytokinesis (GO:0032467)

Organism: Rattus norvegicus
Source: miEAA, GO Annotations indirect mature

microRNAs (4):
- rno-miR-378a-3p
- rno-miR-141-3p
- rno-miR-320-3p
- rno-miR-133a-5p
